microRNA set: SAMD14
Species: Homo sapiens
Database: miEAA, NPInter mature

microRNAs (3):
hsa-miR-126-3p, hsa-miR-326, hsa-miR-330-3p
